Organism: Homo sapiens
Source: Enrichr library BioPlex 2017
Set type: proteins that physically interact with the named protein or belong to its complex
Resource: http://bioplex.hms.harvard.edu/

Genes (10):
- TOR1AIP2 (torsin 1A interacting protein 2)
- MME (membrane metalloendopeptidase)
- ASIC4 (acid sensing ion channel subunit family member 4)
- RANBP6 (RAN binding protein 6)
- MCOLN3 (mucolipin TRP cation channel 3)
- TMPRSS11B (transmembrane serine protease 11B)
- RXYLT1 (ribitol xylosyltransferase 1)
- ATP6V0A2 (ATPase H+ transporting V0 subunit a2)
- CLEC2D (C-type lectin domain family 2 member D)
- ADAM32 (ADAM metallopeptidase domain 32)

Gene list: POMGNT1
